symporter activity
Xenopus laevis, Gene Ontology annotations

Enables the active transport of a solute across a membrane by a mechanism whereby two or more species are transported together in the same direction in a tightly coupled process not directly linked to a form of energy other than chemiosmotic energy.

Identifier: GO:0015293
Parent terms: is a secondary active transmembrane transporter activity
Child terms with annotated genes: solute:monoatomic cation symporter activity (44)
Aspect: molecular function
Evidence codes: IEA electronic annotation; ISS sequence or structural similarity

Genes annotated directly (1):
- slc46a1.L (solute carrier family 46 (folate transporter), member 1 L homeolog): enables, ISS

Genes annotated directly: enables, IEA (15):
- mfsd12.L (major facilitator superfamily domain containing 12 L homeolog)
- mfsd12.S (major facilitator superfamily domain containing 12 S homeolog)
- mfsd2a.L (major facilitator superfamily domain containing 2A L homeolog)
- mfsd2a.S (major facilitator superfamily domain containing 2A S homeolog)
- mfsd2b.L (major facilitator superfamily domain-containing protein 2b L homeolog)
- slc1a2.L (solute carrier family 1 member 2 L homeolog)
- slc1a3.L (solute carrier family 1 member 3 L homeolog)
- slc1a3.S (solute carrier family 1 member 3 S homeolog)
- slc1a4.L (solute carrier family 1 (glutamate/neutral amino acid transporter), member 4 L homeolog)
- slc1a5.L (solute carrier family 1 member 5 L homeolog)
- slc1a5.S (solute carrier family 1 member 5 S homeolog)
- slc1a6.L (solute carrier family 1 (high affinity aspartate/glutamate transporter), member 6 L homeolog)
- slc1a6.S (solute carrier family 1 (high affinity aspartate/glutamate transporter), member 6 S homeolog)
- slc1a7.L (solute carrier family 1 (glutamate transporter), member 7 L homeolog)
- slc1a7.S (solute carrier family 1 (glutamate transporter), member 7 S homeolog)

Further genes annotated to more specific terms (44):
- slc12a1.L (solute carrier family 12 member 1 L homeolog)
- slc12a2.L (solute carrier family 12 member 2 L homeolog)
- slc12a2.S (solute carrier family 12 member 2 S homeolog)
- slc12a3l.S (solute carrier family 12 member 3 like S homeolog)
- slc12a4.L (solute carrier family 12 (potassium/chloride transporter), member 4 L homeolog)
- slc12a4.S (solute carrier family 12 (potassium/chloride transporter), member 4 S homeolog)
- slc12a5.L (solute carrier family 12 member 5 L homeolog)
- slc12a5.S (solute carrier family 12 member 5 S homeolog)
- slc12a6.S (solute carrier family 12 member 6 S homeolog)
- slc12a8.L (solute carrier family 12, member 8 L homeolog)
- slc12a9.L (solute carrier family 12, member 9 L homeolog)
- slc13a2.L (solute carrier family 13 member 2L homeolog)
- slc13a2.S (solute carrier family 13 member 2 S homeolog)
- slc13a3.L (solute carrier family 13 (sodium-dependent dicarboxylate transporter), member 3 L homeolog)
- slc13a4l.L (solute carrier family 13 member 4 like L homeolog)
- slc13a4l.S (solute carrier family 13 member 4 like S homeolog)
- slc13a5.L (solute carrier family 13 member 5 L homeolog)
- slc13a5.S (solute carrier family 13 member 5 S homeolog)
- slc15a4.L (solute carrier family 15 member 4 L homeolog)
- slc17a7.S (solute carrier family 17 (vesicular glutamate transporter), member 7 S homeolog)
- slc20a2.L (solute carrier family 20 (phosphate transporter), member 2 L homeolog)
- slc34a2.L (solute carrier family 34 member 2 L homeolog)
- slc34a2.S (solute carrier family 34 member 2 S homeolog)
- slc34a3.L (solute carrier family 34 (type II sodium/phosphate cotransporter), member 3 L homeolog)
- slc38a7.L (solute carrier family 38 member 7 L homeolog)
- slc45a1.L (solute carrier family 45 member 1 L homeolog)
- slc4a4.L (solute carrier family 4 member 4 L homeolog)
- slc4a4.S (solute carrier family 4 member 4 S homeolog)
- slc5a5.L (solute carrier family 5 member 5 L homeolog)
- slc5a8.L (solute carrier family 5 member 8, gene 1 L homeolog)
- slc5a9.L (solute carrier family 5 member 9 L homeolog)
- slc60a2.S (solute carrier family 60 member 2 S homeolog)
- slc6a1.S (solute carrier family 6 (neurotransmitter transporter), member 1 S homeolog)
- slc6a12.L (solute carrier family 6 (neurotransmitter transporter), member 12 L homeolog)
- slc6a1l.S (solute carrier family 6 (neurotransmitter transporter), member 1 like S homeolog)
- slc6a2.S (solute carrier family 6 member 2 S homeolog)
- slc6a3.S (solute carrier family 6 (neurotransmitter transporter), member 3 S homeolog)
- slc6a4.L (solute carrier family 6 (neurotransmitter transporter), member 4 L homeolog)
- slc6a4.S (solute carrier family 6 (neurotransmitter transporter), member 4 S homeolog)
- slc6a5.S (solute carrier family 6 member 5 S homeolog)
- slc6a6.L (solute carrier family 6 member 6 L homeolog)
- slc6a6.S (solute carrier family 6 member 6 S homeolog)
- slc6a9.L (solute carrier family 6 member 9 L homeolog)
- slc6a9.S (solute carrier family 6 member 9 S homeolog)
